Organism: Mus musculus
Source: miEAA, GO Annotations indirect mature

microRNAs (3):
mmu-miR-1968-5p mmu-miR-3102-3p mmu-miR-5135

microRNA set: negative regulation of nitrosative stress-induced intrinsic apoptotic signaling pathway (GO:1905259)
